APIMOSTINEL
Homo sapiens, DGIdb

Targets (7):
- GRIN1 (glutamate ionotropic receptor NMDA type subunit 1): agonist; ChEMBL
- GRIN2A (glutamate ionotropic receptor NMDA type subunit 2A): agonist; ChEMBL
- GRIN2B (glutamate ionotropic receptor NMDA type subunit 2B): agonist; ChEMBL
- GRIN2C (glutamate ionotropic receptor NMDA type subunit 2C): agonist; ChEMBL
- GRIN2D (glutamate ionotropic receptor NMDA type subunit 2D): agonist; ChEMBL
- GRIN3A (glutamate ionotropic receptor NMDA type subunit 3A): agonist; ChEMBL
- GRIN3B (glutamate ionotropic receptor NMDA type subunit 3B): agonist; ChEMBL
